Set: Kuru
Species: Homo sapiens
Database: Harmonizome dataset DISEASES Text-mining Gene-Disease Association Evidence Scores 2025
Set type: disease
Association: gene-disease associations from automated text-mining of biomedical literature
Measurement: association by text-mining

Genes (69):
PRNP SPRN SNCA PRND MSMB STMN2 APP TARDBP ERI3 HTT ZBTB38 MAPT PEPD PSEN1 PSEN2 SCN2A CPEB1 RARB SOD1 FUS TXNDC9 RASA2 APOE ADGRL3 FYN
STIP1 MTMR7 HSPA4 RPSA YWHAQ GFAP C9orf72 CHN2 DNAJB1 GH1 BACE1 OR5B3 GAL3ST1 PXDNL PXDN TTR IAPP ENO2 NWD2 MGRN1 ITM2B ADGRG6 CA4 NEFL TRIT1
PRKN TIA1 MAN2B1 PARK7 OPRD1 SHOC1 PDIA3 RBM8A LRP1 UBQLN2 FLOT1 MAN2A1 PINK1 CLU CPNE3 S100B HSPA8 HSPA5 NCSTN
